GO term: regulation of actin filament-based process
Species: Caenorhabditis elegans
Database: Gene Ontology annotations
Description: Any process that modulates the frequency, rate or extent of any cellular process that depends upon or alters the actin cytoskeleton.
Identifier: GO:0032970
Parent terms: is a regulation of cellular process
Regulates: regulates actin filament-based process
Child terms with annotated genes: regulation of actin cytoskeleton organization (66)
Aspect: biological process
Evidence codes: IGI genetic interaction; IMP mutant phenotype

Genes annotated directly (4):
- rho-1 (Ras-like GTP-binding protein rhoA): involved in, IGI with rga-3, rga-4 PMID:17848508; IMP PMID:17848508
- rga-3 (Rho-GAP domain-containing protein): involved in, IGI with ect-2, rga-4 PMID:17848508; IGI with rho-1, rga-4 PMID:17848508; IGI with rga-4 PMID:17848508; IMP PMID:17848508
- cdc-42 (Cell division control protein 42 homolog): involved in, IMP PMID:17848508
- ect-2 (Protein ECT2): involved in, IGI with rga-3, rga-4 PMID:17848508; IMP PMID:17848508

Further genes annotated to more specific terms (64):
- add-1 (Adducin-related protein 1;Class II aldolase/adducin N-terminal domain-containing protein)
- arx-7 (Actin-related protein 2/3 complex subunit 5)
- C46H11.3 (putative actin-related protein 2/3 complex subunit 5)
- C56G2.15 (N-acetyltransferase domain-containing protein)
- cap-1 (F-actin-capping protein subunit alpha)
- cap-2 (F-actin-capping protein subunit beta)
- cas-1 (Adenylyl cyclase-associated protein;C-CAP/cofactor C-like domain-containing protein)
- cas-2 (C-CAP/cofactor C-like domain-containing protein)
- ced-10 (Ras-related protein ced-10)
- citk-1 (Phorbol-ester/DAG-type domain-containing protein)
- citk-2 (Phorbol-ester/DAG-type domain-containing protein)
- clp-1 (Calpain clp-1)
- cpna-1 (Copine family protein 1)
- crml-1 (CARMIL pleckstrin homology domain-containing protein)
- daam-1 (FH2 domain-containing protein)
- dbn-1 (DreBriN 1/DreBriN-like (where Drebrin is from Developmentally REgulated BRaIN protein) family homolog)
- ephx-1 (SH2 domain-containing protein)
- F23H11.4 (Rho-GAP domain-containing protein)
- F53E2.2 (Actin-depolymerizing factor 1)
- F54C8.7 (AH domain-containing protein)
- F54F2.7 (uncharacterized protein)
- fhod-1 (FH1/FH2 domain-containing protein 3;FH1/FH2 domain-containing protein 3-like;Formin HOmology Domain)
- fli-1 (Protein flightless-1 homolog)
- gex-2 (Cytoplasmic FMR1-interacting protein homolog)
- gsnl-1 (Gelsolin-like protein 1)
- hmp-1 (Alpha-catenin-like protein hmp-1;Vinculin)
- jac-1 (Fibronectin type-III domain-containing protein;Juxtamembrane domain-associated catenin)
- let-502 (Rho-associated protein kinase let-502)
- lev-11 (Levamisole resistant protein 11;Tropomyosin;Tropomyosin isoforms a/b/d/f;Tropomyosin isoforms c/e)
- lim-8 (PDZ domain-containing protein)
- mab-20 (Semaphorin-2A)
- mlst-8 (Target of rapamycin complex subunit lst8)
- mtpn-1 (ANK_REP_REGION domain-containing protein)
- natb-1 (N-alpha-acetyltransferase 20)
- pat-2 (Integrin alpha pat-2)
- pat-3 (Integrin beta pat-3)
- pat-4 (Integrin-linked protein kinase homolog pat-4)
- pat-6 (Paralyzed arrest at two-fold protein 6)
- R07G3.8 (CYRIA/CYRIB Rac1 binding domain-containing protein)
- rac-2 (Ras-related protein rac-2)
- rga-8 (Rho-GAP domain-containing protein)
- sup-12 (RRM domain-containing protein)
- T10D4.6 (SAM domain-containing protein)
- tmd-2 (Tropomodulin)
- toca-1 (Transducer of Cdc42-dependent actin assembly protein 1 homolog)
- toca-2 (Transducer of Cdc42-dependent actin assembly protein 2 homolog)
- twf-2 (Twinfilin)
- unc-112 (Protein unc-112)
- unc-15 (Paramyosin)
- unc-22 (Twitchin;non-specific serine/threonine protein kinase)
- unc-52 (Basement membrane proteoglycan;Basement membrane-specific heparan sulfate proteoglycan core protein;Ig-like domain-containing protein)
- unc-78 (Actin-interacting protein 1)
- unc-89 (Muscle M-line assembly protein unc-89)
- unc-94 (Tropomodulin)
- unc-97 (LIM domain-containing protein unc-97)
- vab-19 (ANK_REP_REGION domain-containing protein)
- viln-1 (HP domain-containing protein)
- wshc-5 (WASH complex subunit strumpellin)
- wsp-1 (CRIB domain-containing protein)
- wve-1 (WH2 domain-containing protein;Wiskott-Aldrich syndrome protein family member)
- Y50D7A.10 (ADF-H domain-containing protein)
- Y57G11C.1147 (Protein BRICK1)
- Y57G11C.22 (PRKCA-binding protein)
- Y71H2AM.12 (Ras-related protein Rab-18)
